# PLIN3

Organism: Homo sapiens
Source: miEAA, miRTarBase mature

microRNAs (44):
- hsa-miR-124-3p
- hsa-miR-1262
- hsa-miR-1303
- hsa-miR-186-5p
- hsa-miR-193b-3p
- hsa-miR-193b-5p
- hsa-miR-197-3p
- hsa-miR-24-3p
- hsa-miR-3064-5p
- hsa-miR-30a-5p
- hsa-miR-30b-5p
- hsa-miR-34a-5p
- hsa-miR-3652
- hsa-miR-3663-5p
- hsa-miR-3714
- hsa-miR-3910
- hsa-miR-411-5p
- hsa-miR-4265
- hsa-miR-4296
- hsa-miR-4322
- hsa-miR-4430
- hsa-miR-4477a
- hsa-miR-4505
- hsa-miR-4670-3p
- hsa-miR-4701-3p
- hsa-miR-4716-5p
- hsa-miR-4781-3p
- hsa-miR-483-5p
- hsa-miR-506-3p
- hsa-miR-5787
- hsa-miR-6131
- hsa-miR-6504-5p
- hsa-miR-6735-3p
- hsa-miR-6736-5p
- hsa-miR-6748-5p
- hsa-miR-675-3p
- hsa-miR-6759-5p
- hsa-miR-6793-5p
- hsa-miR-6796-5p
- hsa-miR-6832-5p
- hsa-miR-6842-3p
- hsa-miR-6843-3p
- hsa-miR-6848-3p
- hsa-miR-6878-3p
